abnormal thymus size
Mus musculus (genes given as human orthologs), Harmonizome dataset MPO Gene-Phenotype Associations

deviation from the normal size of the thymus (Mammalian Phenotype Ontology, MP_0002364)

Link: http://www.informatics.jax.org/searches/Phat.cgi?id=MP:0002364
Set type: phenotype
Association: gene-phenotype associations from phenotyping studies of knockout mice
Measurement: association by various assays depending on phenotype

Genes (250):
NHEJ1, PKNOX1, CTSD, ABL1, NBN, NCAPH2, TACC3, AP2B1, SOAT1, TWSG1, SLC22A6, CRIP3, LMNA, TBX1, APEX2, TNFRSF10A, TCF7, LCN2, CYP11B2, FBLN1, COL10A1, LAT, HR, KL, KITLG,
BCL2, TNFSF10, TTC7A, NCKAP1L, CACNA2D2, RUNX2, RPL27A, LCP2, IKBKG, CTSV, PLXND1, IKZF1, RRM2B, ZBTB1, IL2RG, ZFP36, RELB, WHRN, LIG4, CDKN2A, NFATC2, E2F1, HLA-DQA1, NFKB2, NFAT5,
MDC1, MAP3K14, CYCS, DNMT3B, RORA, CACYBP, SMAD3, CD2AP, ETS1, TNFSF11, NOTCH3, JMJD6, DCLRE1C, PTPN2, EEF1A2, PTEN, ADAMTS6, KAT6A, STUB1, SP4, TCIRG1, BOK, MSI2, RNASEL, KLF13,
XRCC6, GIMAP1-GIMAP5, CDKN1B, CYLD, FZD9, ARHGAP1, PIKFYVE, BAD, ZAP70, STK36, TDP2, HYDIN, MC2R, RAG2, RORC, TP53, PHC1, DHRS7B, PFDN1, CARMIL2, IL2RB, NDST1, CCNB2, RASSF2, TPP2,
ARID5B, CISH, CARM1, VDR, TRAF6, WAS, PCLAF, TOMM5, FOXN1, LRFN2, EDNRA, SOCS1, XRCC5, HAX1, PTPRC, PCSK5, DAD1, GADD45A, CD3E, TNFRSF8, FGF23, FUS, BRCA2, SERPINI2, ERAP1,
IL6ST, SAC3D1, CUX1, CXCR2, CBFB, IL10, FES, GNAS, BCL6, JAK3, ERRFI1, CACNB4, TBATA, INPP5D, UNG, WWOX, CYS1, PTCRA, CHD7, JAK1, HELLS, KMT2E, KISS1R, PNP, RIPPLY3,
TCF3, NFKBIA, HOXB9, RHBDF1, ADRM1, TNFRSF25, CBX4, SLC46A2, TP53BP1, PIK3CG, GABPA, ATMIN, FAS, PPP3CB, LRP2, PTTG1, POLD1, BAG4, SIT1, TRAF2, PTPN22, AIRE, CDK6, PARL, ARAF,
FADS2, XRCC4, DAB1, KDELR1, PIP, SATB1, TRAT1, FOXP3, KIFAP3, FGF10, EWSR1, MDM2, HOXA1, SNAI2, CYP1A1, ZMPSTE24, DCK, FOS, NCOR1, TCF12, ALDH1A2, ATR, VAV1, RAG1, VEGFA,
SPI1, BCL11A, ESR1, PPM1D, HTRA2, FASLG, SELENBP1, CTC1, CACNA1A, ARHGAP5, RUNX1, RHOH, CBL, WIPF1, LBR, GLRA1, SLC19A1, CD247, IL7R, PRKDC, BRAF, CD28, SP3, IL7, CDKN2C,
PTPN6, FEN1, ELAVL1, NLK, LCK, JARID2, BCL11B, TNF, ATM, E2F4, PRKCH, ZEB1, DNASE2, AFF1, CD3G, BHLHE40, TWIST2, SGPL1, RPL22, SMAD7, RECQL4, STK4, GFI1, BAG3, CCND3
